# gga-miR-12274-3p

Organism: Gallus gallus
Source: miRDB v6.0
Method: targets predicted by MirTarget, scored from 50 to 100; a score above 80 is most likely real

Predicted targets, score 80 to 90 (55):
KIF1B, MDM4, QKI, ENC1, SLC33A1, CYP26A1, LOC101751279, SETD5, ADNP, STX2, CASP10, ZBTB5, LOC771995, SH3BP5, GPR35, OSBPL8, SEC24C, STAG2, WTIP, NR3C2, PPP1R12A, LIG4, UTP11, ZMIZ1, AKAP17A,
MAP3K2, SLC7A7, LOC101748254, GUCA2B, BPTF, REEP2, GNG4, FAM199X, CDK6, LRP12, TTC39B, ALG10, PDIK1L, MAT1A, FAM102B, NDC80, C19orf44, CFI, TMEM168, MKRN2OS, KLHL1, GPR19, PRL2, GLT1D1, PM20D1,
RAPGEF4, ETV1, C11orf58, RBFOX1, CDC50A

Predicted targets, score 90 to 100 (9):
- ARHGAP20 (Rho GTPase activating protein 20)
- BHLHE41 (basic helix-loop-helix family member e41)
- BNIP2 (BCL2 interacting protein 2)
- CSE1L (chromosome segregation 1 like)
- DHCR7 (7-dehydrocholesterol reductase)
- KLF6 (Kruppel like factor 6)
- PPP6C (protein phosphatase 6 catalytic subunit)
- TAPT1 (transmembrane anterior posterior transformation 1)
- TRIM23 (tripartite motif containing 23)

Transcript models since retired from RefSeq, score 80 or more (28):
XM_004937283, XM_004937284, XM_004937583, XM_004947264, XM_015275154, XM_015275156, XM_015275268, XM_015276099, XM_015276101, XM_015278623, XM_015279006, XM_015282845, XM_015282979, XM_015283165, XM_015288288, XM_015288290, XM_015289611, XM_015290337, XM_015290368, XM_015290369, XM_015292451, XM_015293738, XM_015293739, XM_015295338, XM_015296484,
XM_015298387, XM_015299096, XM_421005
